MP_ABNORMAL_CYTOTOXIC_T_CELL_PHYSIOLOGY
Mus musculus, MSigDB 2026.2.Mm, Mammalian Phenotype Ontology

any functional anomaly of the subset of CD8-positive T lymphocytes capable of directly killing appropriately targeted cells

Exact source: MP:0005078

Members (75):
- Elf4 (E74 like ETS transcription factor 4)
- Tap1 (transporter 1, ATP-binding cassette, sub-family B (MDR/TAP))
- Pnp (purine-nucleoside phosphorylase)
- Il21r (interleukin 21 receptor)
- Il20rb (interleukin 20 receptor beta)
- Ly75 (lymphocyte antigen 75)
- Bcl3 (B cell leukemia/lymphoma 3)
- Bcl10 (B cell leukemia/lymphoma 10)
- Ifnar2 (interferon (alpha and beta) receptor 2)
- Pnliprp2 (pancreatic lipase-related protein 2)
- Cimap2 (ciliary microtubule associated protein 2)
- Sh2d1a (SH2 domain containing 1A)
- Inpp5d (inositol polyphosphate-5-phosphatase D)
- Pdcd1lg2 (programmed cell death 1 ligand 2)
- Chrm1 (cholinergic receptor, muscarinic 1, CNS)
- Immp2l (IMP2 inner mitochondrial membrane peptidase-like (S. cerevisiae))
- Cd226 (CD226 antigen)
- Lmbr1l (limb region 1 like)
- 1700016L21Rik (RIKEN cDNA 1700016L21 gene)
- Rab27a (RAB27A, member RAS oncogene family)
- Stat6 (signal transducer and activator of transcription 6)
- Rel (Rel proto-oncogene, NFKB subunit)
- Tnfaip8l2 (tumor necrosis factor, alpha-induced protein 8-like 2)
- B2m (beta-2 microglobulin)
- Fasl (Fas ligand)
- Cd7 (CD7 antigen)
- Tap2 (transporter 2, ATP-binding cassette, sub-family B (MDR/TAP))
- Rac2 (Rac family small GTPase 2)
- Tnfsf9 (tumor necrosis factor (ligand) superfamily, member 9)
- Stx11 (syntaxin 11)
- Itgal (integrin alpha L)
- Relb (Relb proto-oncogene, NFKB subunit)
- Pla2g2d (phospholipase A2, group IID)
- Ifngr1 (interferon gamma receptor 1)
- Lck (lck proto-oncogene, Src family tyrosine kinase)
- Stat1 (signal transducer and activator of transcription 1)
- Prf1 (perforin 1 (pore forming protein))
- Ptprc (protein tyrosine phosphatase receptor type C)
- Psmb10 (proteasome (prosome, macropain) subunit, beta type 10)
- Tagln2 (transgelin 2)
- Erap1 (endoplasmic reticulum aminopeptidase 1)
- Gzma (granzyme A)
- Tapbp (TAP binding protein)
- Serpinb9 (serine (or cysteine) peptidase inhibitor, clade B, member 9)
- Xcl1 (chemokine (C motif) ligand 1)
- Card11 (caspase recruitment domain family, member 11)
- Cd8b1 (CD8 subunit beta 1)
- Ptprcap (protein tyrosine phosphatase receptor type C polypeptide-associated protein)
- Mbtps1 (membrane-bound transcription factor peptidase, site 1)
- Tnfsf14 (tumor necrosis factor (ligand) superfamily, member 14)
- Il6 (interleukin 6)
- Il2 (interleukin 2)
- Lyst (lysosomal trafficking regulator)
- Tnfrsf9 (tumor necrosis factor receptor superfamily, member 9)
- Irf8 (interferon regulatory factor 8)
- Ctsc (cathepsin C)
- Tpp2 (tripeptidyl peptidase II)
- Itgb2 (integrin beta 2)
- Rabggta (Rab geranylgeranyl transferase, a subunit)
- Gzmb (granzyme B)
- Tnf (tumor necrosis factor)
- Cd3g (CD3 antigen, gamma polypeptide)
- Fas (Fas cell surface death receptor)
- Psme2 (proteasome (prosome, macropain) activator subunit 2 (PA28 beta))
- Batf3 (basic leucine zipper transcription factor, ATF-like 3)
- Pik3cg (phosphatidylinositol-4,5-bisphosphate 3-kinase catalytic subunit gamma)
- Unc13d (unc-13 homolog D)
- Cd27 (CD27 antigen)
- H2-M3 (histocompatibility 2, M region locus 3)
- Ebag9 (estrogen receptor-binding fragment-associated gene 9)
- Tox (thymocyte selection-associated high mobility group box)
- Ifng (interferon gamma)
- Cd8a (CD8 subunit alpha)
- Cd28 (CD28 antigen)
- Ifngr2 (interferon gamma receptor 2)
